Organism: Homo sapiens
Source: Harmonizome dataset HPO Gene-Disease Associations
Set type: phenotype
Association: gene-phenotype associations by mapping disease genes to disease phenotypes
Measurement: association by data aggregation

Genes (187):
FAM20C, HBA1, POMGNT1, PIGV, SLC35D1, ACSL4, POU1F1, MYH3, FGFR3, EHMT1, TCF12, PEX11B, FLNA, PYCR1, COL2A1, POLE, TBX4, EFTUD2, UBE3A, RAB3GAP2, SIX3, SLC6A8, SF3B4, PEX3, PQBP1,
PEX12, SMAD4, SOX9, MGP, KIF22, RIT1, TGFBR1, USB1, SMOC1, A2ML1, FBN1, GSC, RBM8A, B3GALT6, SH2B1, PEX19, PDE4D, TBX22, GATA1, SHH, SEC23A, MBD5, HDAC4, ACAN, OCA2,
CYFIP1, POLR1C, UBE2A, TWIST1, RAF1, ZBTB24, TFAP2A, PEX16, MAN2B1, SERPINH1, ATRX, PEX7, FIG4, GLI2, SP7, SOS1, SCARF2, SIX6, PEPD, BMP4, KCNJ2, GPC6, NFIX, TMEM237, LBR,
BRAF, PEX14, PIGA, RAB3GAP1, FLII, PEX6, NSDHL, ARID1B, NECTIN1, TBX2, KRAS, TMCO1, ABCD3, WNT5A, RUNX2, TCOF1, PTPN11, MAN1B1, COL11A2, FAT4, PEX2, SNRPN, RAI1, ERF, LIFR,
LMNA, BANF1, CCDC8, TBX1, CANT1, RAB23, ZBTB20, GABRD, FNBP4, AGL, LTBP4, GORAB, ATP6V0A2, TFAP2B, PIK3R1, AMMECR1, MECP2, CTSK, BLM, COL11A1, PRDM16, TMEM165, HCCS, BUB1B, POR,
PAX3, HSPG2, PITX2, TGFBR2, NRAS, KCNE5, SHANK3, COL9A2, COX7B, DDR2, ROR2, COL1A1, FGFR1, SETBP1, KAT6B, POLR1D, TRIP11, TP63, LARP7, LRP2, ATP10A, DHODH, OBSL1, COL3A1, COL18A1,
RAB40AL, FOXC1, LRPPRC, ESCO2, ANTXR1, SKI, PEX1, FLNB, DCHS1, GUSB, PEX5, NF1, COL9A1, SEMA3E, FGFR2, HBA2, COL1A2, COL9A3, PEX13, SATB2, PTH1R, FAM111A, KCNAB2, AMER1, PEX26,
SLC26A2, SOST, CCBE1, DNMT3B, RMRP, EBP, PRKAR1A, CILK1, PEX10, CHD7, PLOD3, CUL7

Gene list: malar flattening
Underdevelopment of the malar (frontal) process of the maxilla, appreciated in profile and/or by palpation. (Human Phenotype Ontology, HP_0000272)
Link: http://compbio.charite.de/hpoweb/showterm?id=HP:0000272
